Set: MP:0004634 short metacarpal bones
Species: Mus musculus
Database: Enrichr library MGI Mammalian Phenotype 2017
Set type: genes associated with a phenotype

Genes (12):
- Sfrp2 (secreted frizzled-related protein 2)
- Pth (parathyroid hormone)
- Hoxd12 (homeobox D12)
- Bmpr1b (bone morphogenetic protein receptor, type 1B)
- Tbx15 (T-box 15)
- Evx2 (even-skipped homeobox 2)
- Hoxd11 (homeobox D11)
- Ror2 (receptor tyrosine kinase-like orphan receptor 2)
- Shh (sonic hedgehog signaling molecule)
- Fbn1 (fibrillin 1)
- Gas1 (growth arrest specific 1)
- Gdf5 (growth differentiation factor 5)
